Organism: Homo sapiens
Source: Enrichr library Rummagene signatures
Set type: gene sets mined from supplementary tables of open-access papers
Resource: https://rummagene.com/

Labelled down (526):
MSANTD2, TMEM44, MAZ, MMP9, INO80D, FSIP2, MMP20, ZNF516, DYNLRB2, PRB2, CERKL, SDCBP2, WARS2, SNX29P2, PCDHA10, ZNF354A, BMP8B, SHISA6, NLRC5, PLXNC1, XAF1, SOX7, GRB2, ASB15, HORMAD2,
CPA6, VSTM2B, NFE2L1, GIGYF2, ATXN1, PDE5A, QTMAN, FKBP1C, RMI2, LSAMP, PCDHA6, TOPORS, BIRC6, XBP1, ANKEF1, TMEM139, PRKAG1, VAV2, PAPPA, MTMR3, NHS, KIF9, PXT1, TNR, CAMK4,
PDPK1, HECW1, PARD3, KCNMB2, SLIT3, COG6, NSUN5, OR4F29, CLCN6, DUSP8, POU5F1, CPXM2, SLC12A5, CELF2, GABRA5, PPM1A, TWSG1, ISLR, LNX1, DLG1, EIF4B, ZBED3, SERHL, ZNF536, SLC5A10,
ICA1, HOXC13, TAS2R45, MAPKAPK5, DUSP19, EIF2B5, FKBP1A, E2F3, MRC1, LASP1, MYCBP, RXFP1, MAP3K14, KIF26A, OR52B2, PRB3, MYH4, UACA, NSUN5P2, PITPNA, GREM2, RBBP8, KCND3, OR2A42, ULBP3,
VPS9D1, ZBTB20, EPC1, NKAIN3, PKD1, TEDC2, FARP1, INHBA, ARID4B, DCTN1, SPDYE4, KCNQ2, CLSTN3, VLDLR, UBE2R2, CCDC127, MYH8, SUPT16H, FIP1L1, DNAH17, PGAP6, ALMS1, PCDHA7, PCDHA1, ZEB1,
RFPL4AL1, TAS2R33, CPB2, VRK2, LURAP1L, MUC20, SNX29, PCDHA8, BCL7B, PDE3A, PRH2, RBM25, L3MBTL4, FAM117A, PDPK2P, ENHO, MYCN, TAS2R36, TMEM220, SPATA17, XKR6, VPS33B, POT1, CABLES1, TBCE,
POU2F2, CPVL, DBH, ALG1, ADAMTS16, LANCL3, CSNK2A2, RFPL3, DR1, LITAF, PCP2, SNRK, SLC9A9, NINJ2, TAPT1, VWA1, OR4F3, GRM8, TMEM132D, TAS2R43, MYO1D, EOLA2, ANKRD34C, LTBP2, OR4F16,
PEBP4, OAZ3, PCDHA2, SYT2, DDX25, A2M, COCH, PCDHA4, CHRFAM7A, MAP6, MSLN, DYNLL2, ZNF136, MYH1, ORMDL3, EXTL3, RAET1G, LAMP5, WDR81, GMDS, TAS2R20, CHFR, GPR84, RAET1L, FSTL4,
RHBDL2, TMEM209, LRPAP1, FHAD1, PPP1R36, OR2A4, PET100, IFNG, STARD10, ZNF385A, SSTR5, HOXA6, SLC17A6, CDC20, HSPA1A, BCL7C, MTERF4, OR3A1, SLC44A3, SHMT2, PAX8, HOXA2, FABP5, CSF3, MOB2,
NEURL1B, MYH2, RAET1E, TTN, PCDH15, PSMB8, ATP13A3, TAS2R46, MYCL, EOLA1, NOP14, ADAM28, ALG1L2, ACSL6, SIK3, TMCO1, TTLL5, PRR5L, RFPL4A, SPRED2, SBF2, NQO2, EPGN, FBXL22, DENND3,
YPEL3, TSNAX, RAP1A, MYO1E, SLC35E2B, TTC4, PRDM15, WWOX, TP53I13, CDC14C, LCMT1, CC2D2B, MPC1, LRCH3, SHROOM3, WDR26, RNF130, NCAPD2, SPINDOC, TAF1, TAS2R13, KRTAP5-7, DNM3, NTM, MACROD2,
PROX1, ZMPSTE24, KCTD21, LRP8, TTC39C, NR1H2, HOXD1, SLC12A9, UBAC2, TYRP1, FNBP1, MUC19, TAS2R31, CNDP1, COQ10A, RPH3AL, PINX1, ESRRB, PRKRA, SLC26A4, CHRNA7, SNED1, SAP30BP, COPB2, FBXO38,
MTUS1, ULBP1, DHRS13, TM9SF2, TUBA4A, COPS8, DLG2, ALKBH5, FAS, SLC22A4, ANK1, WEE2, BCL11A, SLC25A52, WWTR1, KIF13B, EGLN3, KLC2, E2F5, RPL34, PDZRN4, MTHFD2L, FAF1, CDC14B, PKN2,
TLK2, CYSRT1, DEAF1, TIFAB, ITGA5, BDNF, KRTAP5-2, SMARCC1, UPK3B, OR2A7, KCNQ5, KIF2B, MNX1, NAA38, OR4F21, CAMK2G, SPNS1, CLSTN2, FGF1, ENDOU, ST3GAL6, ATOSA, BAALC, RAPGEF3, USP3,
ZNF608, TAS2R19, TM4SF19, SRGAP1, ZBTB37, PLCH1, HOXB5, ELAPOR1, PYCR1, RDH10, SPTBN1, COXFA4L2, ZNF582, CADM1, KSR1, ZEB2, PLS3, CARD14, ARHGAP23, PCDHA9, BRD2, FIGNL2, TIAM2, KAT6B, SORCS3,
TAP1, CYYR1, AVL9, ZFP2, RFPL2, TPD52L2, AHI1, ATP5MC2, TBCA, PRB1, UBE4A, CRADD, CHRNB3, STIM2, PCDHA3, CBY1, WLS, TTC21B, OR56B4, CALCOCO1, NEDD9, NEURL1, PSMA3, DDN, FBXO16,
KREMEN1, SLC28A2, NHSL1, TAF1L, SMG6, COL5A1, SLC16A1, PACRG, FKBP4, RNPS1, TMOD2, LHX5, CLCN7, ARHGAP26, ARHGEF26, ATP6V0E2, ENG, RAB11FIP2, EIF4ENIF1, ADAD2, PITPNB, ESAM, TAS2R50, PNPO, FBP2,
ARHGEF9, SAT1, RFPL1, MASP1, TAS2R14, BTG1, MATN1, MMP25, DIS3L2, DTYMK, RAI1, KRTAP5-10, TEKT4, EYA4, SLC22A5, ZIC4, LRMDA, ZNF263, FER1L6, ANKRD33B, PRB4, FBLN2, DAB1, GTSF1, SLC25A51,
EMP2, FGF14, CCM2, HOXA3, POU5F1B, PRSS21, IZUMO3, ADAMDEC1, TK2, SNAP25, FZD10, WDR74, BMP8A, TAS2R30, MYO15A, DISC1, MED15, MAP3K5, ATP5MG, L3MBTL2, RNF217, PIEZO2, ZNF354B, MYCLP1, P4HA2,
HAUS4, SLC35F3, OR2A1, HOXB6, CCNJ, ATP11A, ADAM7, NPPA, LMNTD1, DGCR2, TTC28, GCC2, FABP5P3, VWC2L, ULBP2, MROH7, ITGA9, GASK1B, ITPR2, AKAP13, DLGAP1, HOXA1, EDRF1, SRGAP3, ATP5MGL,
HEATR4, RASGRF2, MRPL23, GNG12, TRPM3, BSN, FOCAD, ZNF267, SERHL2, PLCE1, CFAP418, FANCL, DNAH3, PSMA5, UTY, ITGA4, SLC35E2A, P2RX6, ACTA2, EMC3, KRT86, CHRNA5, PRH1, ANKRD11, PCDHA5,
FOXD1

Set: PMC4321714-13046 2014 108 MOESM7 ESM.xls-U251 HATi II Vs U251 down-Unnamed 18
Study: PMC4321714
